adenylate cyclase activity
Pseudomonas aeruginosa PAO1, Gene Ontology annotations

Catalysis of the reaction: ATP = 3',5'-cyclic AMP + diphosphate.

Identifier: GO:0004016
Synonyms: adenylyl cyclase activity
Parent terms: is a cyclase activity; is a phosphorus-oxygen lyase activity
Child terms with annotated genes: calcium- and calmodulin-responsive adenylate cyclase activity (1)
Aspect: molecular function
Evidence codes: IBA biological aspect of ancestor; IEA electronic annotation; IMP mutant phenotype

Genes annotated directly (3):
- PA1211 (hypothetical protein): enables, IBA
- cyaA (adenylate cyclase): enables, IMP PMID:12586068; IEA; IBA
- cyaB (protein CyaB): enables, IMP PMID:12586068; IBA; IEA

Further genes annotated to more specific terms (1):
- exoY (adenylate cyclase)
